cyp3a7
Homo sapiens, Harmonizome dataset GeneRIF Biological Term Annotations

cytochrome P450, family 3, subfamily A, polypeptide 7. This gene encodes a member of the cytochrome P450 superfamily of enzymes, which participate in drug metabolism and the synthesis of cholesterol, steroids and other lipids. This enzyme hydroxylates testosterone and dehydroepiandrosterone 3-sulphate, which is involved in the formation of estriol during pregnancy. This gene is part of a cluster of related genes on chromosome 7q21.1. Naturally-occurring readthrough transcription occurs between this gene and the downstream CYP3A51P pseudogene and is represented by GeneID:100861540. [provided by RefSeq, Jan 2015] (NCBI Entrez Gene Database, 1551)

Set type: biological term
Association: gene-biological term associations from literature-supported statements describing functions of genes
Measurement: association by literature curation

Genes (7):
- CYP3A4 (cytochrome P450 family 3 subfamily A member 4)
- CYP3A5 (cytochrome P450 family 3 subfamily A member 5)
- CYP1A1 (cytochrome P450 family 1 subfamily A member 1)
- CYP1B1 (cytochrome P450 family 1 subfamily B member 1)
- CYP3A7 (cytochrome P450 family 3 subfamily A member 7)
- CYP3A51P (cytochrome P450 family 3 subfamily A member 51, pseudogene)
- HIF1A (hypoxia inducible factor 1 subunit alpha)
